Organism: Homo sapiens
Source: miEAA, miRPathDB GO Biological process mature

microRNAs (2):
hsa-miR-214-3p hsa-miR-30a-3p

microRNA set: positive regulation of fibroblast growth factor receptor signaling pathway
